Organism: Mus musculus
Source: Rat Genome Database disease ontology annotations
Evidence codes: IMP mutant phenotype; ISO sequence orthology

Genes annotated directly (28):
- Apc (APC, WNT signaling pathway regulator): ISO from ClinVar PMID:10811618
- Birc7 (baculoviral IAP repeat-containing 7): ISO PMID:21122381
- Cyp24a1 (cytochrome P450, family 24, subfamily a, polypeptide 1): severity, ISO PMID:26241700 | treatment, ISO PMID:27978548
- Ezh2 (enhancer of zeste 2 polycomb repressive complex 2 subunit): disease progression, ISO PMID:30214616
- F5 (coagulation factor V): ISO PMID:30971492
- Fos (Fos proto-oncogene, AP-1 transcription factor subunit): ISO PMID:8264230
- Gpx2 (glutathione peroxidase 2): ISO PMID:30469315
- Gpx3 (glutathione peroxidase 3): ISO PMID:30469315
- Gstm1 (glutathione S-transferase, mu 1): susceptibility, ISO PMID:20375710
- Gstp1 (glutathione S-transferase, pi 1): ISO PMID:20375710
- Jun (Jun proto-oncogene, AP-1 transcription factor subunit): ISO PMID:8264230
- Map2k4 (mitogen-activated protein kinase kinase 4): ISO PMID:28423721
- Mapk8 (mitogen-activated protein kinase 8): ISO PMID:21122381; ISO PMID:23082052
- Mir193b (microRNA 193b): disease progression, ISO PMID:29226653
- Mir224 (microRNA 224): ISO PMID:25919696
- Myd88 (myeloid differentiation primary response gene 88): ameliorates, IMP PMID:30063920
- Ptch1 (patched 1): ISO PMID:24612059
- Ptgis (prostaglandin I2 (prostacyclin) synthase): susceptibility, ISO PMID:16537708
- Raf1 (Raf1 proto-oncogene, serine/threonine kinase): ISO PMID:21122381
- Selenoh (selenoprotein H): ISO PMID:30469315
- Selenop (selenoprotein P): ISO PMID:30469315
- Selenos (selenoprotein S): ISO PMID:30469315
- Sephs2 (selenophosphate synthetase 2): ISO PMID:30469315
- Smad4 (SMAD family member 4): ISO PMID:11480790
- Smarcc1 (SWI/SNF related BAF chromatin remodeling complex subunit C1): ameliorates, ISO PMID:19156145
- Tnfrsf1a (tumor necrosis factor receptor superfamily, member 1a): ISO PMID:23082052
- Ttr (transthyretin): ISO PMID:21136704; ISO PMID:33739034
- Txnrd3 (thioredoxin reductase 3): ISO PMID:30469315

Disease: colorectal adenoma
An intestinal benign neoplasm that has material basis in epithelial tissue of glandular origin and is located in colon and located in rectum.
Identifier: DOID:0050860
Parent terms: is a intestinal benign neoplasm; is a adenoma; is a Colorectal Neoplasms
